GO term: mitotic centrosome separation
Species: Macaca mulatta
Database: Gene Ontology annotations
Description: Separation of duplicated centrosome components at the beginning of mitosis. The centriole pair within each centrosome becomes part of a separate microtubule organizing center that nucleates a radial array of microtubules called an aster. The two asters move to opposite sides of the nucleus to form the two poles of the mitotic spindle.
Identifier: GO:0007100
Parent terms: is a centrosome separation; is a mitotic cell cycle process; part of mitotic nuclear division
Aspect: biological process
Evidence codes: IBA biological aspect of ancestor; IEA electronic annotation

Genes annotated directly (4):
- NDEL1 (nudE neurodevelopment protein 1 like 1): involved in, IBA
- AURKA (aurora kinase A): involved in, IEA
- NDE1 (nudE neurodevelopment protein 1): involved in, IBA
- NUP62 (nucleoporin 62): involved in, IEA
